# MECYSTEINE

Organism: Homo sapiens
Source: Probes & Drugs

Targets (9):
- ABHD5 (abhydrolase domain containing 5, lysophosphatidic acid acyltransferase): biochemical pActivity 5.13
- ALDH1A1 (aldehyde dehydrogenase 1 family member A1): biochemical pActivity 5.5
- FBXO3 (F-box protein 3): biochemical pActivity 4.8
- FFP: biochemical pActivity 4.68
- KDM4E (lysine demethylase 4E): biochemical pActivity 4.9
- MAPT (microtubule associated protein tau): biochemical pActivity 4.8
- PLIN1 (perilipin 1): biochemical pActivity 5.13
- PLIN5 (perilipin 5): biochemical pActivity 5.33
- RORC (RAR related orphan receptor C): biochemical pActivity 6.15
